ATF1 (Homo sapiens): relations recorded in curated interaction databases

ATF1 interacts with AAR2 (BioGRID) [PMID 28515276]; ABCA1 (BioGRID) [PMID 25192599]; ABCF2 (BioGRID) [PMID 25192599]; ABL1 (BioGRID) [PMID 25852190]; ACACA (BioGRID) [PMID 25192599]; ACAT1 (BioGRID) [PMID 26344197]; ACIN1 (BioGRID) [PMID 29884807, 35271311]; ACTB (BioGRID) [PMID 25192599]; ACTC1 (BioGRID) [PMID 30890647]; ACTR1B (BioGRID) [PMID 29884807]; ADAMTS9-AS2 (BioGRID) [PMID 31632968]; ADAR (BioGRID) [PMID 29884807, 35271311]; ADCK5 (BioGRID) [PMID 25192599]; AGR2 (BioGRID) [PMID 30575818]; AHCY (BioGRID) [PMID 25192599]; AKAP8 (BioGRID) [PMID 29884807, 35271311]; AKT1 (BioGRID) [PMID 29866190]; ALB (BioGRID) [PMID 25192599]; ALDOA (BioGRID) [PMID 25192599]; ALYREF (BioGRID) [PMID 35271311]; AMOT (BioGRID) [PMID 25192599]; ANXA5 (BioGRID) [PMID 25192599]; APOA1 (BIND) [PMID 15806162]; AQR (BioGRID) [PMID 29884807]; ARAF (BioGRID) [PMID 29777862].
ATF1 interacts with ARHGAP22 (IntAct/BioGRID) [PMID 28514442, 33961781]; ARHGEF28 (BioGRID) [PMID 22941224]; ARID1A (BioGRID) [PMID 30962207]; ARID2 (BioGRID) [PMID 29884807]; ARIH1 (IntAct/BioGRID) [PMID 28514442, 33961781]; ARIH2 (BioGRID) [PMID 31253590]; ARL2BP (BioGRID) [PMID 33961781]; ARMC1 (BioGRID) [PMID 26344197]; ARMC5 (BioGRID) [PMID 35687106]; ARMC6 (BioGRID) [PMID 25192599]; ATF2 (IntAct/BioGRID) [PMID 25609649, 26344197, 31964530]; ATG16L1 (BioGRID) [PMID 30196744]; ATM (BIND) [PMID 15806162]; ATP5F1A (BioGRID) [PMID 25192599]; ATP5F1B (BioGRID) [PMID 25192599]; ATP5PO (BioGRID) [PMID 25192599]; ATXN1L (BioGRID) [PMID 16713569]; ATXN2L (BioGRID) [PMID 25192599]; AURKA (BioGRID) [PMID 26344197]; BACH1 (BIND/IntAct) [PMID 12805554, 20102225]; BACH2 (BioGRID) [PMID 32892482]; BAP1 (BioGRID) [PMID 35446349]; BCLAF1 (BioGRID) [PMID 29884807, 35271311]; BCS1L (BioGRID) [PMID 25192599]; BHLHE40 (BioGRID) [PMID 35659652].
ATF1 interacts with BIRC2 (BIND) [PMID 15806162]; BIRC3 (BIND/BioGRID) [PMID 15806162, 30948266]; BMI1 (IntAct/BioGRID) [PMID 24457600, 34316702]; BRCA1 (BIND/DIP/BioGRID) [PMID 10945975, 26831064, 29656893]; BRD4 (BioGRID) [PMID 31239290, 32416067, 35987950]; BSG (BioGRID) [PMID 34709727]; BTF3 (BioGRID) [PMID 33644029]; BTRC (BioGRID) [PMID 36199071]; C14orf119 (BioGRID) [PMID 35271311]; C2orf49 (BioGRID) [PMID 26344197]; C5orf24 (BioGRID) [PMID 25192599]; C6 (BioGRID) [PMID 25192599]; CA2 (BioGRID) [PMID 25192599]; CACNG2 (IntAct/BioGRID) [PMID 26186194, 28514442]; CAMK1 (HPRD) [PMID 8384217]; CAMK2A (BioGRID) [PMID 8663317]; CAMK2G (HPRD) [PMID 8663317]; CAND1 (BioGRID) [PMID 21145461]; CAPRIN1 (BioGRID) [PMID 29884807]; CCAR1 (BioGRID) [PMID 29884807, 35271311]; CCAR2 (BioGRID) [PMID 29884807]; CCDC88A (BioGRID) [PMID 25192599]; CCDC97 (IntAct/BioGRID) [PMID 28514442, 33961781]; CCND1 (BIND) [PMID 15806162]; CCNF (BioGRID) [PMID 36114006].
ATF1 interacts with CCNQ (BioGRID) [PMID 26186194]; CCNT1 (BioGRID) [PMID 29884807]; CCT2 (BioGRID) [PMID 25192599]; CCT3 (BioGRID) [PMID 25192599]; CCT4 (BioGRID) [PMID 25192599]; CCT5 (BioGRID) [PMID 25192599]; CCT6A (BioGRID) [PMID 25192599]; CCT7 (BioGRID) [PMID 25192599]; CCT8 (BioGRID) [PMID 25192599]; CD274 (BioGRID) [PMID 32941674]; CD6 (BioGRID) [PMID 33961781]; CD82 (BIND) [PMID 15806162]; CDC5L (BioGRID) [PMID 20467437, 25192599, 29884807, 35271311]; CDC73 (BioGRID) [PMID 29884807]; CDH4 (BioGRID) [PMID 25192599]; CDK2 (BioGRID) [PMID 21319273]; CDK9 (BioGRID) [PMID 26209609, 29884807]; CELF1 (BioGRID) [PMID 29395067]; CENPQ (BioGRID) [PMID 33961781]; CEP112 (BioGRID) [PMID 25192599]; CEP78 (BioGRID) [PMID 25192599]; CFAP300 (BioGRID) [PMID 25192599]; CFL1 (BioGRID) [PMID 25192599]; CHD3 (BioGRID) [PMID 28977666]; CHD4 (BioGRID) [PMID 28977666].
ATF1 interacts with CHEK1 (BioGRID) [PMID 25852190]; CHERP (BioGRID) [PMID 29884807]; CHMP4B (BioGRID) [PMID 31586073]; CIC (BioGRID) [PMID 29844126]; CIT (BioGRID) [PMID 31586073]; CKAP4 (BioGRID) [PMID 25192599]; CKB (BioGRID) [PMID 25192599]; CMTR1 (BioGRID) [PMID 30320910]; COL18A1 (BioGRID) [PMID 25192599]; COPS5 (IntAct/BioGRID) [PMID 21145461]; COPS6 (BioGRID) [PMID 21145461]; CPSF1 (BioGRID) [PMID 33469008, 35271311]; CPSF2 (BioGRID) [PMID 35271311]; CPSF6 (BioGRID) [PMID 25192599]; CRBN (BioGRID) [PMID 26990986]; CREB1 (BIND/IntAct/BioGRID/HPRD) [PMID 8384217, 12805554, 20102225, 25609649]; CREBBP (BioGRID) [PMID 8663317, 32238831]; CREBRF (IntAct/BioGRID) [PMID 28514442, 33961781]; CREM (BIND/HPRD) [PMID 12805554]; CSE1L (BioGRID) [PMID 25192599]; CSGALNACT2 (IntAct/BioGRID) [PMID 28514442]; CSNK2A1 (BioGRID/HPRD) [PMID 9685505]; CSNK2A2 (HPRD) [PMID 9685505]; CSNK2B (BioGRID) [PMID 9685505]; CSTF1 (BioGRID) [PMID 35271311].
ATF1 interacts with CSTF2 (BioGRID) [PMID 35271311]; CSTF3 (BIND) [PMID 15806162]; CTDSPL2 (BioGRID) [PMID 26674342]; CTNNB1 (BioGRID) [PMID 16230076]; CTR9 (BioGRID) [PMID 29884807, 35271311]; CTSD (BIND) [PMID 15806162]; CUL1 (BioGRID) [PMID 21145461]; CUL2 (BioGRID) [PMID 21145461]; CUL3 (BioGRID) [PMID 21145461, 35563538]; CUL4A (BioGRID) [PMID 21145461]; CUL4B (BioGRID) [PMID 21145461]; CUL5 (BioGRID) [PMID 21145461]; CUL7 (BioGRID) [PMID 24711643]; CYLD (BioGRID) [PMID 27591049]; DBF4B (BioGRID) [PMID 25192599]; DCUN1D1 (BioGRID) [PMID 21145461]; DDB2 (BIND) [PMID 15806162]; DDIT3 (BioGRID) [PMID 30962207]; DDRGK1 (BioGRID) [PMID 32807901]; DDX1 (BioGRID) [PMID 25192599, 35831314]; DDX17 (BioGRID) [PMID 26344197, 29884807, 35271311, 35831314]; DDX20 (BioGRID) [PMID 29884807, 35271311]; DDX21 (BioGRID) [PMID 29884807]; DDX23 (BioGRID) [PMID 29884807]; DDX39B (BioGRID) [PMID 32989256, 35271311, 35973989].
ATF1 interacts with DDX3X (BioGRID) [PMID 29884807, 35831314]; DDX42 (BioGRID) [PMID 25192599, 29884807, 35271311]; DDX5 (BioGRID) [PMID 25192599, 29884807, 35271311, 35831314]; DGCR8 (BioGRID) [PMID 17765891]; DGKA (BioGRID) [PMID 25192599]; DHX15 (BioGRID) [PMID 25192599, 29884807, 35271311, 35831314]; DHX30 (BioGRID) [PMID 35271311]; DHX40 (BioGRID) [PMID 25192599]; DHX9 (BioGRID) [PMID 29884807, 35271311, 35831314]; DIDO1 (BioGRID) [PMID 35271311]; DLD (BioGRID) [PMID 25192599]; DLG2 (BIND) [PMID 15806162]; DNAJC10 (BioGRID) [PMID 25192599]; DNAJC7 (BioGRID) [PMID 26344197]; DNAJC8 (BioGRID) [PMID 35271311]; DNMT3L (BioGRID) [PMID 24952347]; DUX4 (BioGRID) [PMID 26816005]; DUX4L9 (BioGRID) [PMID 26816005]; DYNC1H1 (BioGRID) [PMID 22939629]; DYNLT1 (BioGRID) [PMID 28718761]; EBNA1BP2 (BioGRID) [PMID 29884807]; ECT2 (BioGRID) [PMID 31586073]; EDF1 (IntAct/HPRD) [PMID 8164657, 10567391]; EEF1A1 (BioGRID) [PMID 22939629, 25192599]; EEF1G (BioGRID) [PMID 25192599].
ATF1 interacts with EEF2 (BioGRID) [PMID 25192599]; EFTUD2 (BioGRID) [PMID 28515276, 29884807, 35271311]; EGFR (BioGRID) [PMID 24780295]; EHD1 (BIND) [PMID 15806162]; EIF3F (BioGRID) [PMID 31527668]; EIF3K (BioGRID) [PMID 35271311]; EIF3M (BioGRID) [PMID 35271311]; EIF4A1 (BioGRID) [PMID 25192599]; EIF4A3 (BioGRID) [PMID 29884807, 35271311]; EIF4H (BioGRID) [PMID 26344197]; EIF6 (BioGRID) [PMID 17353931]; ELAVL1 (BioGRID) [PMID 29395067, 29884807, 35271311]; ELF1 (IntAct/BioGRID) [PMID 35140242]; ELOC (BioGRID) [PMID 25192599]; EMC2 (BioGRID) [PMID 26496610]; ENO1 (BioGRID) [PMID 25192599]; EP300 (BioGRID) [PMID 30110629, 33742100]; ERAL1 (BioGRID) [PMID 25192599]; ERP44 (BioGRID) [PMID 25192599]; ESR1 (IntAct/BioGRID) [PMID 21182205, 21217774, 23403292, 31527615, 33731348]; ESRP2 (BioGRID) [PMID 35831314]; ESRRA (BioGRID) [PMID 21988832]; EWSR1 (BioGRID) [PMID 21988832, 24981860, 24999758, 29884807, 35831314]; EXOSC10 (BioGRID) [PMID 29884807]; EZH2 (BioGRID) [PMID 24457600].
ATF1 interacts with F7 (BioGRID) [PMID 25192599]; FAM120A (BioGRID) [PMID 29884807]; FAM98A (BioGRID) [PMID 25192599]; FANCD2 (BioGRID) [PMID 31180492]; FANCM (BioGRID) [PMID 25192599]; FASN (BioGRID) [PMID 25192599]; FBP1 (BioGRID) [PMID 32041737]; FBXW11 (BioGRID) [PMID 25515538]; FEV (IntAct/BioGRID) [PMID 35140242]; FGF4 (BIND) [PMID 15806162]; FHL2 (BioGRID) [PMID 33961781]; FLI1 (BIND/BioGRID) [PMID 15806162, 30962207]; FLRT1 (BIND) [PMID 15806162]; FN1 (BioGRID) [PMID 19738201]; FOLR1 (BioGRID) [PMID 34185411]; FOSL1 (BIND) [PMID 15806162]; FOSL2 (BioGRID) [PMID 22939629]; FOXO1 (BioGRID) [PMID 36964488]; FSBP (BioGRID) [PMID 25192599]; FUBP3 (BioGRID) [PMID 29395067]; FZR1 (BioGRID) [PMID 33306668]; GABPA (BioGRID/HPRD) [PMID 10585419]; GABPB1 (HPRD) [PMID 10585419]; GAL (BIND) [PMID 15806162]; GAPDH (BioGRID) [PMID 25192599].
ATF1 interacts with GARIN1B (BioGRID) [PMID 25192599]; GATA4 (BioGRID) [PMID 35659652]; GEMIN2 (BioGRID) [PMID 35271311]; GEMIN4 (BioGRID) [PMID 29884807, 35271311]; GEMIN5 (BioGRID) [PMID 29884807, 35271311]; GEMIN6 (BioGRID) [PMID 29884807, 35271311]; GEMIN8 (BioGRID) [PMID 35271311]; GEN1 (BioGRID) [PMID 25192599]; GIMAP8 (BioGRID) [PMID 25192599]; GLDC (BioGRID) [PMID 34244482]; GLUD1 (BioGRID) [PMID 25192599]; GNAS (BioGRID) [PMID 25192599]; GNL3 (BioGRID) [PMID 29884807]; GOLIM4 (BioGRID) [PMID 25192599]; GOT2 (BioGRID) [PMID 25192599]; GPATCH8 (BioGRID) [PMID 29884807]; GPI (BioGRID) [PMID 25192599]; GPR101 (BioGRID) [PMID 25192599]; GRB2 (BioGRID) [PMID 19380743]; GRIN3B (BioGRID) [PMID 33961781]; GSE1 (BioGRID) [PMID 22939629]; GSTP1 (BIND/BioGRID) [PMID 15806162, 25192599]; GTF2H1 (BIND) [PMID 15806162]; H1-2 (BioGRID) [PMID 29884807]; H2BC10 (BioGRID) [PMID 34079125].
ATF1 interacts with H2BC21 (BioGRID) [PMID 25192599]; H2BC4 (BioGRID) [PMID 34079125]; H2BC6 (BioGRID) [PMID 34079125]; H2BC7 (BioGRID) [PMID 34079125]; H2BC8 (BioGRID) [PMID 34079125]; H3-3A (BioGRID) [PMID 25192599]; H3-3B (BioGRID) [PMID 25192599]; H4C1 (BioGRID) [PMID 25192599, 30804502]; H4C11 (BioGRID) [PMID 25192599, 30804502]; H4C12 (BioGRID) [PMID 25192599, 30804502]; H4C13 (BioGRID) [PMID 25192599, 30804502]; H4C14 (BioGRID) [PMID 25192599, 30804502]; H4C15 (BioGRID) [PMID 25192599, 30804502]; H4C16 (BioGRID) [PMID 25192599, 30804502]; H4C2 (BioGRID) [PMID 25192599, 30804502]; H4C3 (BioGRID) [PMID 25192599, 30804502]; H4C4 (BioGRID) [PMID 25192599, 30804502]; H4C5 (BioGRID) [PMID 25192599, 30804502]; H4C6 (BioGRID) [PMID 25192599, 30804502]; H4C8 (BioGRID) [PMID 25192599, 30804502]; H4C9 (BioGRID) [PMID 25192599, 30804502]; HARS2 (BioGRID) [PMID 25192599]; HBB (BIND) [PMID 15806162]; HBE1 (BIND) [PMID 15806162]; HDAC2 (BioGRID) [PMID 30737378].
ATF1 interacts with HDAC6 (BioGRID) [PMID 26643866, 35676659]; HERC6 (BioGRID) [PMID 25192599]; HEXIM1 (BioGRID) [PMID 29845934, 29884807]; HIVEP3 (BioGRID) [PMID 25192599]; HK1 (BioGRID) [PMID 35831314]; HNF1B (BioGRID/HPRD) [PMID 9671480]; HNRNPA0 (BioGRID) [PMID 29884807, 35271311]; HNRNPA1 (BioGRID) [PMID 25324306, 29884807, 34079125, 35271311]; HNRNPA2B1 (BioGRID) [PMID 29884807, 35271311]; HNRNPA3 (BioGRID) [PMID 22939629, 26344197, 29884807, 35271311]; HNRNPAB (BioGRID) [PMID 29884807, 35271311]; HNRNPC (BioGRID) [PMID 29884807, 35271311]; HNRNPCL1 (BioGRID) [PMID 29884807]; HNRNPD (BioGRID) [PMID 25192599, 26318153, 26344197, 29884807, 35271311]; HNRNPDL (BioGRID) [PMID 26344197, 29884807, 35271311, 35831314]; HNRNPF (BioGRID) [PMID 25192599, 29884807]; HNRNPH1 (BioGRID) [PMID 25192599, 26760575, 29884807, 35831314]; HNRNPH3 (BioGRID) [PMID 29884807]; HNRNPK (BioGRID) [PMID 25192599, 29884807, 35271311]; HNRNPL (BioGRID) [PMID 25192599, 26344197, 29884807, 35271311]; HNRNPM (BioGRID) [PMID 29884807, 35271311, 35831314]; HNRNPR (BioGRID) [PMID 29884807, 35271311, 35831314]; HNRNPU (BioGRID) [PMID 22863883, 25192599, 29884807, 35271311, 35831314]; HNRNPUL1 (BioGRID) [PMID 29884807, 35271311, 35831314]; HNRNPUL2 (BioGRID) [PMID 29884807].
ATF1 interacts with HP1BP3 (BioGRID) [PMID 29884807]; HPRT1 (BioGRID) [PMID 25192599]; HSF1 (BioGRID) [PMID 36339263]; HSP90AA1 (BioGRID) [PMID 25192599]; HSP90AB1 (BioGRID) [PMID 25192599]; HSP90B1 (BioGRID) [PMID 25192599]; HSPA1A (BioGRID) [PMID 29884807]; HSPA1B (BioGRID) [PMID 29884807]; HSPA5 (BioGRID) [PMID 24189400, 25192599, 35831314]; HSPA7 (BioGRID) [PMID 29884807]; HSPA8 (IntAct/BioGRID) [PMID 25192599, 28514442, 29884807]; HSPA9 (BioGRID) [PMID 25192599]; HSPB1 (BioGRID) [PMID 29884807]; HSPD1 (BioGRID) [PMID 25192599]; HVCN1 (BioGRID) [PMID 30021884]; IDO2 (IntAct/BioGRID) [PMID 28514442, 33961781]; IGF2 (BIND) [PMID 15806162]; IGF2-AS (BIND) [PMID 15806162]; IGF2BP1 (BioGRID) [PMID 35271311]; IGF2BP3 (BioGRID) [PMID 29884807, 35031058, 35271311]; IL7R (BioGRID) [PMID 23151878]; ILF2 (BioGRID) [PMID 29884807, 35271311]; ILF3 (BioGRID) [PMID 11438536, 29884807, 35271311, 35831314]; INTS12 (BioGRID) [PMID 29884807]; INTS4 (BioGRID) [PMID 29884807].
ATF1 interacts with INTS6 (BioGRID) [PMID 29884807]; ISG15 (BioGRID) [PMID 34599178]; ITFG1 (BioGRID) [PMID 25437307]; ITGA4 (BioGRID) [PMID 22623428]; ITK (BioGRID) [PMID 25192599]; JUN (IntAct/HPRD) [PMID 8570175, 25609649]; JUNB (BioGRID) [PMID 26344197]; KCNA4 (BioGRID) [PMID 33961781]; KCTD6 (BioGRID) [PMID 28514442, 33961781]; KHDRBS1 (BioGRID) [PMID 29884807, 35271311]; KHDRBS3 (BioGRID) [PMID 21988832]; KIF14 (BioGRID) [PMID 31586073]; KIF20A (BioGRID) [PMID 31586073]; KIF22 (BioGRID) [PMID 26496610]; KIF23 (BioGRID) [PMID 31586073]; KLHL40 (BioGRID) [PMID 25192599]; KLHL5 (BioGRID) [PMID 25192599]; KPNA2 (BioGRID) [PMID 25192599, 29884807]; KPNB1 (BioGRID) [PMID 25192599]; KYAT3 (BioGRID) [PMID 29884807]; LARP1 (BioGRID) [PMID 29884807, 35271311]; LARP7 (BioGRID) [PMID 29845934, 29884807]; LARS1 (BioGRID) [PMID 22863883]; LDHA (BioGRID) [PMID 25192599]; LDHB (BioGRID) [PMID 25192599].
ATF1 interacts with LEO1 (BioGRID) [PMID 35271311]; LGALS9 (BioGRID) [PMID 31995728]; LINC00470 (BioGRID) [PMID 29866190]; LMNA (BioGRID) [PMID 22412018, 25192599, 25948554]; LMO1 (BIND) [PMID 15806162]; LRRIQ4 (BioGRID) [PMID 25192599]; LSM12 (BioGRID) [PMID 25192599]; LSM4 (BioGRID) [PMID 35271311]; LUZP4 (BioGRID) [PMID 25662211]; LYZ (BioGRID) [PMID 25192599]; MAP3K3 (BioGRID) [PMID 25192599]; MAPKAPK2 (BioGRID) [PMID 11335727]; MAPKAPK3 (BioGRID) [PMID 11335727]; MAPT (BioGRID) [PMID 26269332]; MAT2A (BioGRID) [PMID 25192599]; MATR3 (BioGRID) [PMID 26496610, 29884807, 35271311]; MAX (BioGRID) [PMID 20195357]; MBD3 (BioGRID) [PMID 22939629]; MCM2 (BioGRID) [PMID 25963833]; MDC1 (BioGRID) [PMID 29656893]; MDH1 (BioGRID) [PMID 21988832]; MDH2 (BioGRID) [PMID 25192599]; MDM2 (BioGRID) [PMID 31632968]; MEF2D (BioGRID) [PMID 26344197]; MEN1 (BIND/BioGRID) [PMID 15806162, 35850772].
ATF1 interacts with MEPCE (BioGRID) [PMID 29845934, 29884807]; METTL14 (BioGRID) [PMID 29507755]; METTL3 (BioGRID) [PMID 29507755]; MFAP1 (BioGRID) [PMID 35271311]; MFGE8 (BioGRID) [PMID 25192599]; MIA2 (IntAct/BioGRID) [PMID 28514442, 33961781]; MICALL2 (BioGRID) [PMID 36307841]; MIR1-1 (BioGRID) [PMID 28431233]; MIR1-2 (BioGRID) [PMID 28431233]; MIR106A (BioGRID) [PMID 28431233]; MIR106B (BioGRID) [PMID 28431233]; MIR107 (BioGRID) [PMID 28431233]; MIR10B (BioGRID) [PMID 28431233]; MIR122 (BioGRID) [PMID 28431233]; MIR128-1 (BioGRID) [PMID 28431233]; MIR128-2 (BioGRID) [PMID 28431233]; MIR138-1 (BioGRID) [PMID 28431233]; MIR138-2 (BioGRID) [PMID 28431233]; MIR140 (BioGRID) [PMID 28431233]; MIR141 (BioGRID) [PMID 28431233]; MIR143 (BioGRID) [PMID 28431233]; MIR145 (BioGRID) [PMID 28431233]; MIR155 (BioGRID) [PMID 28431233]; MIR15A (BioGRID) [PMID 28431233]; MIR15B (BioGRID) [PMID 28431233].
ATF1 interacts with MIR16-1 (BioGRID) [PMID 28431233]; MIR16-2 (BioGRID) [PMID 28431233]; MIR17 (BioGRID) [PMID 28431233]; MIR18A (BioGRID) [PMID 28431233]; MIR18B (BioGRID) [PMID 28431233]; MIR199A1 (BioGRID) [PMID 28431233]; MIR199A2 (BioGRID) [PMID 28431233]; MIR19A (BioGRID) [PMID 28431233]; MIR19B1 (BioGRID) [PMID 28431233]; MIR19B2 (BioGRID) [PMID 28431233]; MIR200A (BioGRID) [PMID 28431233]; MIR200B (BioGRID) [PMID 28431233]; MIR200C (BioGRID) [PMID 28431233]; MIR205 (BioGRID) [PMID 28431233]; MIR206 (BioGRID) [PMID 28431233]; MIR20A (BioGRID) [PMID 28431233]; MIR20B (BioGRID) [PMID 28431233]; MIR21 (BioGRID) [PMID 28431233]; MIR214 (BioGRID) [PMID 28431233]; MIR221 (BioGRID) [PMID 28431233]; MIR222 (BioGRID) [PMID 28431233]; MIR25 (BioGRID) [PMID 28431233]; MIR29A (BioGRID) [PMID 28431233]; MIR29B1 (BioGRID) [PMID 28431233]; MIR29B2 (BioGRID) [PMID 28431233].
ATF1 interacts with MIR29C (BioGRID) [PMID 28431233]; MIR31 (BioGRID) [PMID 28431233]; MIR34A (BioGRID) [PMID 28431233]; MIR34B (BioGRID) [PMID 28431233]; MIR34C (BioGRID) [PMID 28431233]; MIR363 (BioGRID) [PMID 28431233]; MIR429 (BioGRID) [PMID 28431233]; MIR451A (BioGRID) [PMID 28431233]; MIR7-2 (BioGRID) [PMID 28431233]; MIR7-3 (BioGRID) [PMID 28431233]; MIR9-1 (BioGRID) [PMID 28431233]; MIR9-2 (BioGRID) [PMID 28431233]; MIR9-3 (BioGRID) [PMID 28431233]; MIR92A1 (BioGRID) [PMID 28431233]; MIR92A2 (BioGRID) [PMID 28431233]; MIR93 (BioGRID) [PMID 28431233]; MIR98 (BioGRID) [PMID 28431233]; MIRLET7A1 (BioGRID) [PMID 28431233]; MIRLET7A2 (BioGRID) [PMID 28431233]; MIRLET7A3 (BioGRID) [PMID 28431233]; MIRLET7B (BioGRID) [PMID 28431233]; MIRLET7C (BioGRID) [PMID 28431233]; MIRLET7D (BioGRID) [PMID 28431233]; MIRLET7E (BioGRID) [PMID 28431233]; MIRLET7F1 (BioGRID) [PMID 28431233].
ATF1 interacts with MIRLET7F2 (BioGRID) [PMID 28431233]; MIRLET7G (BioGRID) [PMID 28431233]; MIRLET7I (BioGRID) [PMID 28431233]; MKI67 (BioGRID) [PMID 26949251]; MKRN2 (BioGRID) [PMID 32460013]; MMP1 (BIND) [PMID 15806162]; MOB1B (BioGRID) [PMID 37536630]; MOB4 (BioGRID) [PMID 37536630]; MOV10 (BioGRID) [PMID 29884807]; MRPL23 (BIND) [PMID 15806162]; MRPS18B (BioGRID) [PMID 22939629]; MTAP (BioGRID) [PMID 25192599]; MTHFD1 (BioGRID) [PMID 25192599]; MTREX (BioGRID) [PMID 29884807]; MTSS2 (BioGRID) [PMID 25192599, 33961781]; MYC (BioGRID) [PMID 30415952, 35013218, 36424410]; MYCN (BioGRID) [PMID 35013218]; MYH10 (BioGRID) [PMID 25192599]; NAA50 (BioGRID) [PMID 26344197]; NAP1L1 (BioGRID) [PMID 25192599]; NBR1 (BioGRID) [PMID 33545068]; NCAM1 (BIND) [PMID 15806162]; NCAPG2 (BioGRID) [PMID 25192599]; NCBP1 (BioGRID) [PMID 29884807, 35271311]; NCL (BioGRID) [PMID 35831314].
ATF1 interacts with NCOA5 (BioGRID) [PMID 35271311]; NCOA6 (BioGRID) [PMID 25192599]; NEDD8 (BioGRID) [PMID 21145461]; NFATC1 (IntAct/BioGRID) [PMID 25609649]; NFIL3 (BIND/IntAct/BioGRID) [PMID 12805554, 20102225, 28514442]; NFX1 (BioGRID) [PMID 31059266]; NINL (BioGRID) [PMID 26485645]; NKD2 (BioGRID) [PMID 21988832]; NKX2-1 (BioGRID) [PMID 28192407]; NONO (BioGRID) [PMID 22939629, 25192599, 26344197]; NPLOC4 (BioGRID) [PMID 26344197]; NPM1 (BioGRID) [PMID 25192599]; NR2C2 (BioGRID) [PMID 30463901]; NSDHL (BioGRID) [PMID 25192599]; NTRK1 (BioGRID) [PMID 25921289]; NUDCD2 (BioGRID) [PMID 32665550]; NUDT21 (BioGRID) [PMID 25192599]; NUMA1 (BioGRID) [PMID 29884807]; NUP153 (BioGRID) [PMID 35831314]; NUP35 (BioGRID) [PMID 32344865]; NUP43 (BioGRID) [PMID 33961781]; NUP98 (BIND) [PMID 15806162]; NUPR1 (BioGRID) [PMID 19650074, 32780723]; OAT (BioGRID) [PMID 25192599]; OBSL1 (BioGRID) [PMID 24711643].
ATF1 interacts with OGT (BioGRID) [PMID 32994395]; OPTN (BioGRID) [PMID 31723608]; OTUB1 (BioGRID) [PMID 18954305]; PA2G4 (BioGRID) [PMID 19946338]; PABPC1 (BioGRID) [PMID 29884807]; PABPC4 (BioGRID) [PMID 29884807]; PABPN1 (BioGRID) [PMID 29884807, 35271311]; PAF1 (BioGRID) [PMID 29884807, 35271311]; PAICS (BioGRID) [PMID 25192599]; PARP1 (BioGRID) [PMID 35013556]; PBRM1 (BioGRID) [PMID 29884807]; PC (BIND) [PMID 15806162]; PCBP1 (BioGRID) [PMID 27684187]; PCBP2 (BioGRID) [PMID 25192599]; PCF11 (BioGRID) [PMID 35271311]; PCM1 (BioGRID) [PMID 21956701]; PCNA (BioGRID) [PMID 25192599]; PCNP (BioGRID) [PMID 35271311]; PDE4B (BioGRID) [PMID 34039624]; PDIA3 (BioGRID) [PMID 25192599]; PFKL (BioGRID) [PMID 25192599]; PFKP (BioGRID) [PMID 26344197]; PFN1 (BioGRID) [PMID 25192599]; PGK1 (BioGRID) [PMID 25192599, 26344197]; PGM1 (BioGRID) [PMID 25192599].
ATF1 interacts with PHB1 (BioGRID) [PMID 25192599, 27025967]; PHF10 (BioGRID) [PMID 29884807]; PHF3 (BioGRID) [PMID 35271311]; PHGDH (BioGRID) [PMID 25192599]; PICALM (BioGRID) [PMID 26344197]; PIH1D1 (BioGRID) [PMID 28515276]; PIK3R2 (BioGRID) [PMID 19380743]; PINK1 (BioGRID) [PMID 31300519]; PJA1 (BioGRID) [PMID 35701899]; PKM (BioGRID) [PMID 25192599]; PLCE1 (BioGRID) [PMID 25192599]; PLEKHA4 (BioGRID) [PMID 31091453]; PLEKHB1 (BIND) [PMID 15806162]; PLRG1 (BioGRID) [PMID 29884807, 35271311]; PM20D2 (BioGRID) [PMID 25192599]; PNN (BioGRID) [PMID 29884807, 35271311]; POLR2A (BioGRID) [PMID 29884807, 35271311]; POLR2B (BioGRID) [PMID 29884807, 35271311]; POLR2C (BioGRID) [PMID 35271311]; POLR2E (BioGRID) [PMID 35271311]; POLR2J (BioGRID) [PMID 35271311]; POLR2K (BioGRID) [PMID 35271311]; POLR2L (BioGRID) [PMID 35271311]; PPFIA1 (BioGRID) [PMID 29884807]; PPIA (BioGRID) [PMID 25192599].
ATF1 interacts with PPIE (BioGRID) [PMID 27684187]; PPIH (BioGRID) [PMID 35271311]; PPIL1 (BioGRID) [PMID 35271311]; PPIL4 (BioGRID) [PMID 25192599]; PPP1CC (BioGRID) [PMID 29884807]; PPP1R10 (BioGRID) [PMID 29884807, 35271311]; PPT1 (BioGRID) [PMID 26217791]; PRC1 (BioGRID) [PMID 31586073]; PRCP (BIND) [PMID 15806162]; PRDX1 (BioGRID) [PMID 25192599]; PRKACA (HPRD) [PMID 9016641]; PRKACB (BioGRID) [PMID 34244791]; PRKD1 (BioGRID) [PMID 31980649]; PRKN (BioGRID) [PMID 24244333, 35256949, 35509820]; PRMT1 (BioGRID) [PMID 11850402, 12183049, 16169070, 25192599, 25810899, 34728620]; PRMT5 (BioGRID) [PMID 29884807]; PRMT8 (BioGRID) [PMID 18320585]; PRPF19 (BioGRID) [PMID 29884807]; PRPF3 (BioGRID) [PMID 35271311]; PRPF6 (BioGRID) [PMID 29884807, 35271311]; PRPF8 (BioGRID) [PMID 35271311]; PRRC2A (BioGRID) [PMID 29884807]; PSMB7 (BioGRID) [PMID 21988832]; PSMD12 (BioGRID) [PMID 25192599]; PSPC1 (BioGRID) [PMID 25192599].
ATF1 interacts with PSRC1 (BioGRID) [PMID 28514442]; PTBP1 (BioGRID) [PMID 26344197]; PTBP2 (BioGRID) [PMID 12581738]; PTH (BioGRID) [PMID 25192599]; PURB (BioGRID) [PMID 29884807]; PYCR1 (BioGRID) [PMID 25192599]; PYCR3 (BioGRID) [PMID 25192599]; PYGM (BIND) [PMID 15806162]; RAB7A (BioGRID) [PMID 25192599]; RAD54B (BioGRID) [PMID 25192599]; RALY (BioGRID) [PMID 29884807, 35271311]; RAN (BioGRID) [PMID 25192599]; RARA (BioGRID) [PMID 25192599]; RASGRP2 (BIND) [PMID 15806162]; RAVER1 (BioGRID) [PMID 25192599]; RBBP4 (BioGRID) [PMID 25192599]; RBL1 (BIND) [PMID 15806162]; RBM10 (BioGRID) [PMID 29884807]; RBM14 (BioGRID) [PMID 29884807]; RBM17 (BioGRID) [PMID 29884807]; RBM22 (BioGRID) [PMID 35271311]; RBM25 (BioGRID) [PMID 29884807]; RBM39 (BioGRID) [PMID 29884807]; RBM45 (BioGRID) [PMID 26979993]; RBM6 (BioGRID) [PMID 35271311].
ATF1 interacts with RBM7 (BioGRID) [PMID 29884807]; RBMX (BioGRID) [PMID 21988832, 29884807, 35271311]; RBPJ (BioGRID) [PMID 36129980]; RBX1 (BioGRID) [PMID 30349055]; RC3H1 (BioGRID) [PMID 26170170, 30209976]; RC3H2 (BioGRID) [PMID 30209976]; RCHY1 (BioGRID) [PMID 34091597]; RECQL4 (BioGRID) [PMID 29229926]; RELA (BIND/BioGRID) [PMID 11278855, 15806162]; RET (BioGRID) [PMID 21956701]; RNF113A (BioGRID) [PMID 35819319]; RNF4 (BioGRID) [PMID 32521226]; RNF8 (BioGRID) [PMID 35831895]; RNU1-1 (BioGRID) [PMID 29884807]; RPA1 (BioGRID) [PMID 24332808]; RPA2 (BioGRID) [PMID 24332808]; RPA3 (BioGRID) [PMID 24332808]; RPL11 (BioGRID) [PMID 25192599]; RPL12 (BioGRID) [PMID 25192599]; RPL14 (BioGRID) [PMID 25192599]; RPL18 (BioGRID) [PMID 25192599]; RPL4 (BioGRID) [PMID 25192599]; RPL9 (BioGRID) [PMID 25192599]; RPL9P7 (BioGRID) [PMID 25192599]; RPL9P8 (BioGRID) [PMID 25192599].
ATF1 interacts with RPLP1 (BioGRID) [PMID 22939629]; RPN2 (BioGRID) [PMID 25192599]; RPRD1B (BioGRID) [PMID 35271311]; RPRD2 (BioGRID) [PMID 35271311]; RPS14 (BioGRID) [PMID 25192599]; RPS20 (BioGRID) [PMID 35271311]; RPS26 (BioGRID) [PMID 35271311]; RPS27 (BioGRID) [PMID 28514442, 33961781]; RPS5 (BioGRID) [PMID 25192599]; RPS6KA4 (HPRD) [PMID 11909979]; RPS6KA5 (BioGRID/HPRD) [PMID 11335727, 11909979]; RPS6KB2 (BioGRID) [PMID 25324306]; RPS8 (BioGRID) [PMID 25192599]; RPS9 (BioGRID) [PMID 25192599]; RRM1 (BIND) [PMID 15806162]; RRP9 (BioGRID) [PMID 29884807]; RTCB (BioGRID) [PMID 25192599, 29884807]; RTRAF (BioGRID) [PMID 25192599]; RUNX1 (BioGRID) [PMID 28533407]; RXRA (BioGRID) [PMID 9440806]; RYBP (IntAct) [PMID 34316702]; SAE1 (BioGRID) [PMID 25192599]; SAFB (BioGRID) [PMID 29884807, 35271311]; SAFB2 (BioGRID) [PMID 21988832, 29884807, 35271311]; SAP30BP (BioGRID) [PMID 22939629].
ATF1 interacts with SARNP (BioGRID) [PMID 17196963]; SART1 (BioGRID) [PMID 35271311]; SCAF4 (BioGRID) [PMID 35271311]; SCARNA22 (BioGRID) [PMID 22751105]; SEC13 (BioGRID) [PMID 25192599]; SERBP1 (BioGRID) [PMID 25192599]; SF1 (BIND/BioGRID) [PMID 9660765, 15806162, 25192599]; SF3A1 (BioGRID) [PMID 25192599, 29884807, 35271311]; SF3A2 (BioGRID) [PMID 17332742]; SF3A3 (BioGRID) [PMID 25192599, 29884807, 35271311]; SF3B1 (BioGRID) [PMID 29884807]; SF3B2 (BioGRID) [PMID 29884807, 35271311]; SF3B3 (BioGRID) [PMID 25192599, 35271311]; SF3B4 (BioGRID) [PMID 25192599]; SFPQ (BioGRID) [PMID 25192599, 26344197, 35271311]; SIK2 (BioGRID) [PMID 25852190]; SIRT6 (BioGRID) [PMID 34244565]; SIRT7 (BioGRID) [PMID 22586326]; SLC1A2 (BIND) [PMID 15806162]; SLC1A5 (BioGRID) [PMID 25192599]; SLC22A11 (BioGRID) [PMID 25192599]; SLC25A3 (BioGRID) [PMID 25192599]; SLC25A5 (BioGRID) [PMID 25192599]; SLC3A2 (BIND) [PMID 15806162]; SLC6A5 (BIND) [PMID 15806162].
ATF1 interacts with SLTM (BioGRID) [PMID 29884807]; SMARCA4 (BioGRID) [PMID 29884807, 30962207]; SMARCB1 (BioGRID) [PMID 30962207]; SMARCC1 (BioGRID) [PMID 30962207]; SMARCC2 (BioGRID) [PMID 29884807, 30962207]; SMARCD1 (BioGRID) [PMID 30962207]; SMCO3 (BioGRID) [PMID 28514442]; SMN1 (BioGRID) [PMID 29884807, 35271311]; SMN2 (BioGRID) [PMID 29884807, 35271311]; SMU1 (BioGRID) [PMID 29884807]; SNRNP200 (BioGRID) [PMID 29884807, 35271311]; SNRNP40 (BioGRID) [PMID 35271311, 37689310]; SNRNP70 (BioGRID) [PMID 29802200, 29884807, 35271311]; SNRPA (BioGRID) [PMID 29884807, 35271311]; SNRPA1 (BioGRID) [PMID 35271311]; SNRPB (BioGRID) [PMID 29884807]; SNRPB2 (BioGRID) [PMID 35271311]; SNRPC (BioGRID) [PMID 29884807, 35271311]; SNRPD1 (BioGRID) [PMID 29884807, 35271311]; SNRPD2 (BioGRID) [PMID 25192599, 29884807, 35271311]; SNRPD3 (BioGRID) [PMID 29884807]; SNRPE (BioGRID) [PMID 35271311]; SNRPF (BioGRID) [PMID 35271311]; SNW1 (BioGRID) [PMID 20467437, 35271311]; SNX27 (BioGRID) [PMID 34315543].
ATF1 interacts with SOX2 (BioGRID) [PMID 21280222]; SPATA6 (BioGRID) [PMID 25192599]; SPI1 (BIND/BioGRID/HPRD) [PMID 7730336, 9478924, 15806162]; SPOP (BioGRID) [PMID 32905556]; SQSTM1 (BioGRID) [PMID 22674379]; SRA1 (BioGRID) [PMID 20398657]; SRPK1 (BioGRID) [PMID 25852190]; SRRM1 (BioGRID) [PMID 12581738]; SRRT (BioGRID) [PMID 29884807, 35271311]; SRSF1 (BioGRID) [PMID 29884807]; SRSF10 (BioGRID) [PMID 10779324]; SRSF3 (BioGRID) [PMID 29884807]; SRSF5 (BioGRID) [PMID 29884807]; SRSF6 (BioGRID) [PMID 29884807]; SRSF7 (BioGRID) [PMID 29884807]; SRSF9 (BioGRID) [PMID 21988832, 29884807, 35271311]; SS18 (BioGRID) [PMID 30962207]; SSBP1 (BioGRID) [PMID 25192599]; SSH1 (BioGRID) [PMID 27432908]; SSX2 (BioGRID) [PMID 30962207]; SSX2B (BioGRID) [PMID 30962207]; ST13 (BioGRID) [PMID 25192599]; STATH (BioGRID) [PMID 25192599]; STAU1 (BioGRID) [PMID 35271311]; STAU2 (BioGRID) [PMID 35271311].
ATF1 interacts with STIP1 (BioGRID) [PMID 33239621]; STRAP (BioGRID) [PMID 29884807, 35271311]; STRBP (BioGRID) [PMID 29884807]; SUPT5H (BioGRID) [PMID 35271311]; SUPT6H (BioGRID) [PMID 35271311]; SUV39H1 (BioGRID) [PMID 23455924]; SUZ12 (BioGRID) [PMID 24457600]; SYMPK (BioGRID) [PMID 35271311]; SYNCRIP (BioGRID) [PMID 25192599, 29884807, 35271311]; SYT8 (BIND) [PMID 15806162]; TAF15 (BioGRID) [PMID 21988832, 29884807, 35271311, 35831314]; TARDBP (BioGRID) [PMID 20720006, 26334913, 35271311, 35831314]; TARS1 (BioGRID) [PMID 26344197]; TBPL1 (BioGRID) [PMID 25192599]; TCERG1 (BioGRID) [PMID 35271311]; TCF7L2 (BioGRID) [PMID 16230076]; TCN1 (BIND) [PMID 15806162]; TCP1 (BioGRID) [PMID 25192599]; TDRD3 (BioGRID) [PMID 18632687, 21988832]; TFAP4 (IntAct/BioGRID) [PMID 28514442, 33961781]; THOC1 (BioGRID) [PMID 29884807]; THOC2 (BioGRID) [PMID 29884807]; THOC5 (BioGRID) [PMID 29884807]; THRA (BioGRID) [PMID 9440806]; THRAP3 (BioGRID) [PMID 29884807, 35271311].
ATF1 interacts with TIMM50 (BioGRID) [PMID 25192599]; TIPARP (BioGRID) [PMID 35439318]; TKT (BioGRID) [PMID 25192599]; TMEM41B (BIND) [PMID 15806162]; TNF (BioGRID) [PMID 27545878]; TNIP1 (BioGRID) [PMID 21988832]; TNPO1 (BioGRID) [PMID 35271311]; TOE1 (BioGRID) [PMID 29884807]; TOMM34 (BioGRID) [PMID 26344197]; TOX (BioGRID) [PMID 29884807]; TOX4 (BioGRID) [PMID 29884807, 35271311]; TP53 (BioGRID) [PMID 32807901]; TP53BP1 (IntAct/BioGRID) [PMID 29656893]; TP63 (BioGRID) [PMID 20085233]; TP73 (BioGRID) [PMID 25192599]; TRA2A (BioGRID) [PMID 29884807]; TRA2B (BioGRID) [PMID 29884807, 35271311]; TRAF6 (BioGRID) [PMID 27507811]; TRIM25 (BioGRID) [PMID 29117863]; TRIM28 (BioGRID) [PMID 29884807]; TRIM31 (BioGRID) [PMID 34650049]; TRIM5 (BIND) [PMID 15806162]; TRIM50 (BioGRID) [PMID 28431233]; TRIM6 (BIND) [PMID 15806162]; TRIM67 (BioGRID) [PMID 36215168].
ATF1 interacts with TRIP4 (BioGRID) [PMID 25192599]; TRPM4 (BioGRID) [PMID 25192599]; TRPV5 (IntAct/BioGRID) [PMID 26186194, 28514442, 33961781]; TSPAN32 (BIND) [PMID 15806162]; TTI2 (BioGRID) [PMID 25192599]; TUBA1A (BioGRID) [PMID 25192599]; TUBA1B (BioGRID) [PMID 25192599]; TUBB (BioGRID) [PMID 25192599]; TUFM (BioGRID) [PMID 25192599]; TUFT1 (IntAct/BioGRID) [PMID 26186194, 28514442, 33961781]; TXLNA (BioGRID) [PMID 26344197]; TXNL4B (BioGRID) [PMID 25192599]; U2SURP (BioGRID) [PMID 29884807]; UACA (BioGRID) [PMID 25192599]; UBA1 (BioGRID) [PMID 25192599]; UBAP2 (BioGRID) [PMID 25192599]; UBAP2L (BioGRID) [PMID 25192599]; UBC (BioGRID) [PMID 25192599]; UBE2I (BioGRID) [PMID 19946338]; UBL4A (BioGRID) [PMID 23246001]; UBQLN2 (BioGRID) [PMID 30442662]; UCHL1 (BioGRID) [PMID 32120844]; UFD1 (BioGRID) [PMID 26344197]; UFL1 (BioGRID) [PMID 25192599]; USF2 (BioGRID) [PMID 17353931].
ATF1 interacts with USP15 (BioGRID) [PMID 33378683]; USP39 (BioGRID) [PMID 35271311]; UVRAG (BIND) [PMID 15806162]; VCAM1 (BioGRID) [PMID 19738201]; VCP (BioGRID) [PMID 25192599, 36300783]; VIRMA (BioGRID) [PMID 29507755]; WBP4 (BioGRID) [PMID 16055720]; WDR33 (BioGRID) [PMID 35271311]; WDR5 (BioGRID) [PMID 33022573]; WDR76 (BioGRID) [PMID 31353912]; WDR77 (BioGRID) [PMID 28977470]; WDR82 (BioGRID) [PMID 29884807, 35271311]; WEE1 (BIND) [PMID 15806162]; WWOX (BioGRID) [PMID 24550385]; XAB2 (BioGRID) [PMID 29884807]; XRCC6 (BioGRID) [PMID 30585729]; XRN2 (BioGRID) [PMID 29884807]; YAP1 (BioGRID) [PMID 27684187, 30472188]; YBX1 (BioGRID) [PMID 12168660, 22863883, 29884807]; YBX3 (BioGRID) [PMID 29884807]; YEATS4 (BioGRID) [PMID 26186194, 28514442]; YLPM1 (BioGRID) [PMID 35271311]; YPEL1 (BioGRID) [PMID 25192599]; YWHAQ (BioGRID) [PMID 25192599]; YWHAZ (BioGRID) [PMID 25192599].
ATF1 interacts with ZC3H11A (BioGRID) [PMID 35271311]; ZC3H18 (BioGRID) [PMID 29298432, 29884807, 35271311]; ZC3H4 (BioGRID) [PMID 35271311]; ZC3HAV1 (BioGRID) [PMID 29884807]; ZCCHC8 (BioGRID) [PMID 29884807]; ZFR (BioGRID) [PMID 29884807]; ZFYVE21 (BioGRID) [PMID 20890123]; ZMYM2 (BioGRID) [PMID 15975576]; ZNF326 (BioGRID) [PMID 29884807, 35271311]; ZNF346 (BioGRID) [PMID 35271311]; ZNF638 (BioGRID) [PMID 35271311]; ZPR1 (BIND) [PMID 15806162]; ZRANB1 (BioGRID) [PMID 35944360].
ATF1 is in a complex with ATF4 (IntAct) [PMID 12871976, 14681455, 23661758, 28186491]; BACH1 (IntAct) [PMID 1655749, 12871976, 14681455, 20102225, 23661758, 28186491]; CREB1 (IntAct) [PMID 1655749, 12871976, 14681455, 20102225, 23661758, 28186491]; NFIL3 (IntAct) [PMID 1655749, 12871976, 14681455, 20102225, 23661758, 28186491].